# decreased airway responsiveness

Organism: Mus musculus (genes given as human orthologs)
Source: Harmonizome dataset MPO Gene-Phenotype Associations
Set type: phenotype
Association: gene-phenotype associations from phenotyping studies of knockout mice
Measurement: association by various assays depending on phenotype

less easily provoked into bronchoconstriction during bronchial provocation testing (Mammalian Phenotype Ontology, MP_0002335)

Genes (22):
ADORA3, C3AR1, CALCB, CARD11, CCR1, CCR2, COX4I2, CXCR2, IFNG, IL10, IL13RA1, IL17RB, IL33, IL4, IL5, KIT, LTB4R, NGFR, PRKCQ, RIOX2, SERPINB4, TNFAIP6

Link: http://www.informatics.jax.org/searches/Phat.cgi?id=MP:0002335
